pituitary adenoma 3
Xenopus laevis, Alliance of Genome Resources disease annotations

A pituitary adenoma characterized by development of predominantly GH-secreting pituitary adenomas but also in some patients ACTH-secreting adenomas that has material basis in somatic mutation in the GNAS gene on chromosome 20q13.32.

Identifier: DOID:0112010
Synonyms: PITA3; pituitary adenoma 3, multiple types
Parent terms: is a pituitary adenoma
Evidence codes: IEA electronic annotation

Associated genes (2):
- gnas.L (GNAS complex locus L homeolog): implicated via orthology, IEA based on GNAS (Hsa)
- gnas.S (GNAS complex locus S homeolog): implicated via orthology, IEA based on GNAS (Hsa)
